# P granule organization

Organism: Drosophila melanogaster
Source: Gene Ontology annotations
Aspect: biological process
Evidence codes: IBA biological aspect of ancestor; IMP mutant phenotype; TAS traceable author statement

A process that is carried out at the cellular level which results in the assembly, arrangement of constituent parts, or disassembly of polar granules, cytoplasmic, non-membranous RNA/protein complex aggregates in the primordial germ cells of many higher eukaryotes.

Genes annotated directly (4):
- csul (capsuleen): involved in, IMP PMID:17164419; TAS PMID:19959991
- cuff (cutoff): involved in, IMP PMID:21952049
- osk (oskar): involved in, IMP PMID:15090597
- tud (tudor): involved in, IMP PMID:15495201

Genes annotated directly: involved in, IBA (4):
- Kots (Kotsubu)
- papi (papi)
- qin (qin)
- tej (tejas)

Further genes annotated to more specific terms (1):
- aub (aubergine)

Identifier: GO:0030719
Synonyms: polar granule organisation; polar granule organization and biogenesis
Parent terms: is a organelle organization; part of germ plasm assembly
Child terms with annotated genes: P granule assembly (2)
